# telomere maintenance via telomere lengthening

Organism: Homo sapiens
Source: Gene Ontology annotations
Aspect: biological process
Evidence codes: IBA biological aspect of ancestor; IEA electronic annotation; IMP mutant phenotype; ISS sequence or structural similarity

Any process that contributes to the maintenance of proper telomeric length and structure by affecting and monitoring the activity of telomeric proteins and lengthening the telomeric DNA.

Genes annotated directly (8):
- CTC1 (CST telomere replication complex component 1): involved in, IBA
- DCLRE1B (DNA cross-link repair 1B): involved in, IMP PMID:20479256
- RAD51 (RAD51 recombinase): involved in, IEA; ISS PMID:21076401
- SLX1A (structure-specific endonuclease subunit SLX1A): involved in, IMP PMID:24012755
- STN1 (STN1 subunit of CST complex): involved in, IMP PMID:19648609; IBA
- TERF2IP (TERF2 interacting protein): involved in, ISS; IBA; IEA
- ZBTB48 (zinc finger and BTB domain containing 48): involved in, IMP PMID:28082411; IMP PMID:28500257
- ZSCAN4 (zinc finger and SCAN domain containing 4): involved in, ISS; ISS PMID:20336070

Further genes annotated to more specific terms (23):
- NHP2 (NHP2 ribonucleoprotein)
- RAD50 (RAD50 double strand break repair protein)
- NOP10 (NOP10 ribonucleoprotein)
- HSP90AB1 (heat shock protein 90 alpha family class B member 1)
- TERT (telomerase reverse transcriptase)
- HMBOX1 (homeobox containing 1)
- XRCC5 (X-ray repair cross complementing 5)
- MRE11 (MRE11 double strand break repair nuclease)
- PTGES3 (prostaglandin E synthase 3)
- HSP90AA1 (heat shock protein 90 alpha family class A member 1)
- PINX1 (PIN2 (TERF1) interacting telomerase inhibitor 1)
- RPA1 (replication protein A1)
- HSP90AB3P (heat shock protein 90 alpha family class B member 3, pseudogene)
- CNOT12 (CCR4-NOT transcription complex subunit 12)
- DKC1 (dyskerin pseudouridine synthase 1)
- RFC1 (replication factor C subunit 1)
- POT1 (protection of telomeres 1)
- Homo sapiens (human) Vertebrate telomerase RNA (ENSG00000277925.1)
- WRAP53 (WD repeat containing antisense to TP53)
- PIF1 (PIF1 5'-to-3' DNA helicase)
- ACD (ACD shelterin complex subunit and telomerase recruitment factor)
- TERF1 (telomeric repeat binding factor 1)
- GAR1 (GAR1 ribonucleoprotein)

Identifier: GO:0010833
Parent terms: is a telomere maintenance
Child terms with annotated genes: telomere maintenance via telomerase (24)
